Organism: Homo sapiens
Source: ChEA3 tissue library, ovary
Content: genes co-expressed with the factor in samples of this tissue

Co-expressed genes (300):
PGAM5P1, SOX14, NKX2-2, RFPL2, RP11-99E15.3, RP11-735A19.2, NONOP2, ALG1L3P, LMNTD2, CTD-2533K21.3, TMC6, PRAMEF12, RP11-206P5.2, MTND3P4, NXT1P1, ZNF317P1, SLC9A3P1, ACHE, SPHAR, MOS, PCMTD1P2, LRFN5, RP11-560G2.2, PCMTD1P1, SAA3P,
FOXN3P1, HOXD12, AC096582.9, BTF3P10, DCP1B, RP11-342M1.7, SAPCD2P3, RAMP3, RP11-278L15.6, SKA1, JUND, SLITRK2, BSCL2, TGM7, LIN28AP1, POM121L1P, RP11-546B8.6, OXCT2P1, VAX1, NPBWR1, CICP19, AC098831.4, FBRSL1, RTP2, UNC5A,
PAICSP5, CATSPER4, CPAMD8, ZMYND15, AC083875.2, CYCSP45, NR2E1, FCAR, AKAP6, SRSF7, SPSB2, RP11-753B7.2, SF3B3, RP11-332L8.1, RP5-875H3.2, H4C12, APOA4, PEX16, CD72, OR2C1, MGAT4C, ZNF675, RP11-65E22.2, C6orf89, THAP12P9,
BMF, VPS25, ZNRF2P2, MSANTD1, PIF1, KRR1, RP1-37E16.12, BRAF, PEX14, SH2B2, ELMO2, SH2B1, CEBPB, TOX3, RP11-820K3.4, MIGA1, EEF1A1P13, CLIP1, KB-1592A4.16, CUX2, TAC4, RP11-475E11.9, AC003005.4, RP5-966M1.6, LLNLR-304A6.2,
ODR4, RPL36P2, OVOL2, AC130360.7, C10orf71, ZNF773, PPP1R13L, ARHGEF4, CRP, SCAF1, MTCO3P11, RP11-445J14.1, IWS1, GLTPD2, AMD1P4, RPLP0P2, RP11-136C24.3, RP3-342P20.2, DNM1P47, NMRK1, TOMM22, PCDHGC5, XDH, RBSN, DNAJC24,
KCNN2, RP11-697E2.9, RP11-401E5.2, RBMY2FP, KRTAP5-9, MGMT, RP11-481A20.8, IGKV2OR22-4, TSSC4, PLPP2, MEFV, RP4-800G7.2, SYT6, RPS15AP16, H3P4, RP11-30B1.1, RCSD1, CPN1, RANP8, SMC1A, CYP2T3P, AC241585.1, AC255093.1, AC006994.1, TPI1P1,
PHYHIP, DAB1, TXLNGY, EYA4, FAM78A, RWDD2A, RP4-591B8.2, RP11-100G15.12, NEU4, ADM5, DNAL1, FOXN3, GAPDHP76, ZC3H12C, NADK, UGT1A7, MYL5, RP11-34P13.15, GRAPL, PPP1R14D, PRODH2, NKAIN3, RP11-540D14.8, PMFBP1, CROCCP4,
RPL12P24, H2AC15, ACTG1P3, SCX, RP11-270M14.1, ZNF366, CTD-2235C13.1, SLC13A5, TUT4, PQBP1, AC009237.8, RP11-307N16.6, RP11-162P23.2, PILRA, ATAD3B, SLC38A12, CARHSP1, TUBGCP3, GALNT18, AC129778.2, GNPTAB, ENPP6, ABC7-42404400C24.1, PRAM1, DEFA1,
ENG, AGAP3, MAPK8IP2, RP1-283E3.4, RP11-428L21.2, FRAT1, IQSEC1, ACACA, MPP3, SAA2, RP11-347C12.3, SPATA2P1, AMIGO3, KISS1R, PTPRA, RP11-655B23.1, GBP5, CDK15, AQP9, FANCC, EEF1A1P3, MPP2, RP11-252I14.2, NPIPB3, PCDHB19P,
CLTB, SSX7, LRRTM2, TICAM1, CACNG8, LRG1, RP11-192H23.4, RP4-583P15.15, TIPE2, NRF1, RP4-816N1.8, ORM1, BNIP3P1, NNAT, TGM1, CLEC1B, ABCC6, ALOX12, PTENP1, OPLAH, CTAGE14P, HNF1A, ASPG, RP11-763B22.3, RP13-1032I1.10,
RGL4, RP11-235E17.2, CHDH, FGL1, PTAFR, MPEG1, C9, ZNF511-PRAP1, OTUB1, MRPL46, DTWD2, SELENOO, TMEM18, KRT8P34, OR7E121P, KRTAP5-2, C19orf67, AC013474.4, APOC2, GAPDHP68, DTX1, RP11-49I11.3, SPNS1, AKR7L, PCDHB14,
HK2P1, ASB2, SAA1, KIF12, SCO1, KASH5, NINJ2, SMG9, TFAP2E, PTPRZ1, STMN3, ZSWIM7, AMPD3, NMNAT2, PTK6, HSPA8P14, MST1P2, RP11-364B6.2, PRKAG1, RP4-570O12.2, RP11-567O18.1, SLC17A9, MT1G, CFP, TUBB4AP1

Transcription factor: DMRTC2 (DMRT like family C2)
